microRNA set: positive regulation of Rac protein signal transduction (GO:0035022)
Species: Mus musculus
Database: miEAA, GO Annotations indirect mature

microRNAs (41):
- mmu-miR-105
- mmu-miR-1192
- mmu-miR-124-3p
- mmu-miR-1249-3p
- mmu-miR-126a-5p
- mmu-miR-129-5p
- mmu-miR-143-3p
- mmu-miR-145a-5p
- mmu-miR-146a-3p
- mmu-miR-146a-5p
- mmu-miR-155-5p
- mmu-miR-17-5p
- mmu-miR-181a-5p
- mmu-miR-182-3p
- mmu-miR-208a-3p
- mmu-miR-208b-3p
- mmu-miR-223-3p
- mmu-miR-24-3p
- mmu-miR-291b-3p
- mmu-miR-3067-5p
- mmu-miR-30e-5p
- mmu-miR-3110-5p
- mmu-miR-329-3p
- mmu-miR-340-5p
- mmu-miR-3572-3p
- mmu-miR-362-3p
- mmu-miR-466i-3p
- mmu-miR-466q
- mmu-miR-486a-5p
- mmu-miR-486b-5p
- mmu-miR-495-3p
- mmu-miR-499-5p
- mmu-miR-5125
- mmu-miR-582-5p
- mmu-miR-669a-3-3p
- mmu-miR-669a-3p
- mmu-miR-669o-3p
- mmu-miR-694
- mmu-miR-758-3p
- mmu-miR-7b-5p
- mmu-miR-9-5p
